# polygenic disease

Organism: Homo sapiens
Source: DISEASES (Jensen lab), knowledge channel; confidence from 1 to 5

A genetic disease that is characterized by the additive contributions of variants in multiple genes at different loci.

Genes annotated directly: confidence 5, MedlinePlus (15):
ACVRL1, BMPR1B, BMPR2, CAV1, CBLN2, CTC1, EIF2AK4, ENG, GLI3, KCNA5, KCNK3, KIF7, PSMB8, SMAD9, TERC

Genes annotated directly: confidence 4, UniProtKB-KW (6):
- ABCB6 (ATP binding cassette subfamily B member 6 (LAN blood group))
- ACD (ACD shelterin complex subunit and telomerase recruitment factor)
- DCLRE1B (DNA cross-link repair 1B)
- ENOSF1 (enolase superfamily member 1)
- PARN (poly(A)-specific ribonuclease)
- TYMS (thymidylate synthetase)

Genes annotated directly: confidence 5, MedlinePlus | confidence 4, UniProtKB-KW (7):
- TERT (telomerase reverse transcriptase)
- WRAP53 (WD repeat containing antisense to TP53)
- NOP10 (NOP10 ribonucleoprotein)
- TINF2 (TERF1 interacting nuclear factor 2)
- NHP2 (NHP2 ribonucleoprotein)
- RTEL1 (regulator of telomere elongation helicase 1)
- DKC1 (dyskerin pseudouridine synthase 1)

Identifier: DOID:0080577
Parent terms: is a genetic disease
Child terms with annotated genes: digenic disease (28)
